Organism: Homo sapiens
Source: GTRD 20.06 (part 2 of 4)
Method: at least one ChIP-seq meta-cluster of the factor in the promoter, -1000 to +100 bp from the transcription start site

Bound genes, continued:
CCDC169-SOHLH2, AC073508.3, MYO1H, DUS2, FKBP1A, TMEM232, AC004825.2, SLC25A17, BORCS5, ENSG00000279414, MED4, FIS1, PCNX4, ENSG00000224167, FMR1-AS1, SAXO1, SIGLEC6, PIP4P2, CFAP69, PAQR3, RAB3C, COMMD4, RPL5P24, INTS5, USP33,
SHOC2, ALG1, P3H3, PGK1, RP1, LINC02784, IFNAR1, C18orf32, CKLF-CMTM1, AC079305.1, ARL16, ENSG00000226987, NUP205, MED15, ENSG00000245281, FRG1HP, YWHAB, GATD1, DPY30, GALNT6, THAP3, KANSL1, AC138512.1, UGT8, NACC2,
RNA5SP442, ENSG00000234232, MAIP1, DNM2, SMAD7, ENSG00000280440, CRTC3-AS1, ALOX5, RN7SL37P, JMJD7-PLA2G4B, AL020996.1, NDUFS2, LINC01276, FKBP15, CARS2, ENSG00000237298, PRELID3BP4, FAUP4, RAB1A, ENSG00000213150, ENSG00000258754, AC005944.1, HNRNPH3, ENSG00000280277, ENSG00000267691,
AIG1, BMP7, ZNF490, TEN1-CDK3, AURKB, BTNL12P, ATP2A1-AS1, PUS7L, UBE2D4, PGPEP1, MOV10, COX18, PPEF1, DDX5, ZBTB33, RPS26, MIR3928, ENSG00000166848, GSEC, AC116036.2, CFAP99, MED20, USP46-DT, ENSG00000197099, ENSG00000233541,
ATG4C, FBXL12, PDIA6, ENSG00000249345, HEXIM1, SYT5, ENSG00000255104, LINC00554, SPEG, FZD4-DT, RPP30, TTC14-DT, GNL3, KDM3A, DTD2, CLCN7, ENSG00000257512, E4F1, LOC124900277, MAEA, NEURL2, LOC124904546, KCTD18, GRM6, ABHD17B,
LRRC37A3, EIF4A3, ENSG00000238287, MYH9-DT, SAR1B, ENSG00000218175, FNDC11, AL590787.1, CCDC28A-AS1, TCEAL8, DENND10, ZNF775, TDRP, DHX58, MKS1, CHORDC1, CRB2, PDK2, GDF9, SNX16, LOC105372424, ATXN7L1, SLC30A6, VTA1, OSGEPL1,
USP24, RBM12, MRPS27, PSTPIP1, MICAL2, VASN, ERFE, ABHD16A, SLC7A6, CCDC59, AL139035.1, FSCN3, ENSG00000252139, MRPL30, C1orf159, ATP5PD, ENSG00000228770, RNFT1, ENSG00000269403, TPT1, CNNM3, ACSL4, ENSG00000256566, ELP6, LIN9,
ENSG00000224412, GOT2, ENSG00000279174, ANKRD36B, ENSG00000258539, KRT223P, SLC6A8, MC5R, DNAJC7, E2F8, TIMM17A, PLAGL1, ZNF706, ATP6V1H, MTLN, AQP2, SUMO1, ARIH1, LRRC37A14P, H1-10, FBXO34, ENSG00000257800, GLMN, XPNPEP1, LINC01605,
AC022613.2, ENSG00000260156, SRRM2-AS1, GSTO2, MRPL44, MLST8, H6PD, ARC, RIMKLB, ENSG00000225446, VPS33A, PMS2P4, BEST1, C11orf71, C20orf203, TMEM59, SRSF4, CEBPA, RN7SL493P, NFAT5, RFX7, STK11, BLM, TEF, CFAP96,
PRPS1L1, HCP5, ENSG00000283396, STC2, BNIP5, DDB1, GRK6, B3GALT9, ENSG00000258666, MAN1B1, GANAB, CCDC57, YTHDF2, GPX4, HSDL1, PPP1R3A, TLR5, ARPC1A, RAB5C, PRKAR1A, AC073389.1, LINC00680, AP000753.1, JTB-DT, RAP1GDS1,
AL161756.1, CISH, CAPN7, AC093732.1, STAG3L4, NIF3L1, NCOR2, CPED1, PHC3, SLX9, VIM, SRFBP1, BTBD10, PACC1, ARRB2, ENSG00000271538, CYP2G1P, RAB12, AP000240.1, CBX3P2, MTOR, ANP32E, AC025766.1, SNORD46, METTL13,
WDR55, CENPP, RNA5SP476, ENSG00000269476, ABCE1, UMAD1, ENSG00000255517, ENSG00000256448, MOSPD3, HINT3, ATP6V1E1, ZNF692, BRAP, ENSG00000243831, DDX46, RPL36AL, ENSG00000229666, UQCR10, KLHDC2, CBFA2T2, SORBS1, ZNF106, ENKUR, SLC66A1, AC108488.1,
DCLRE1A, TTC12-DT, SLC9D1, ASCL3, ENSG00000235238, RBFOX1, FAM174A, IPO9, NDUFS1, ERMAP, AL449266.1, ITGAL, ST8SIA5, EIF2B3, P3R3URF, AC105105.3, PPP6C, ENSG00000279584, ATG2A, PRKRA, ZNF766, SLC30A6-DT, FOXJ3, SPRYD3, RANGRF,
ANXA2, RELT, LINC01347, SOCS2, H2AC15, DNAJB9, H2BC18, GINS3, ENSG00000273154, WDR44, DIXDC1, COPS5, VPS4B, ST13P20, RMI2, PLXNA3, SLIRP, H2AC20, IL20, PON2, ENSG00000270604, MSH6, TGIF1, CPNE2, PSMD7-DT,
BCL2L11, CETN3, KCNQ1OT1, SBF1, PATL2, ENSG00000215067, PDCD10, NIPSNAP1, AC013731.1, LOC107986277, ADGRV1, TMEM265, LIPT2-AS1, ENSG00000235888, ACIN1, BTF3, MRPS31P5, UFL1, RPS5, TMEM35B, MPZL1, HLA-DMA, TFRC, VTRNA1-2, ENSG00000279549,
TVP23C, PIH1D2, LOC105376944, ZSCAN22, ELOVL2-AS1, C21orf91, MEAF6, NQO1-DT, ATP9B, HIKESHI, SERHL, KCTD9, ENSG00000259867, VAC14, DPM1, GINS4, SMU1, DANCR, CCDC66, PHF19, FBXL19, ENSG00000230852, TRMT44, MIR146B, NFYC,
COA1, DOLK, PRPSAP2, UBE2F, CACNA1I, AP4B1, ACTN4, LOC124902940, KTI12, TMEM201, ZFHX4-AS1, MFAP3, AL441943.2, TSHZ1, THOC6, TGFB2, ARHGEF40, MRPS17, ENSG00000233203, RELN, LNCTAM34A, SOD2, EVL, SNX21, C11orf24,
ATMIN, ART1, ZNF285, ARL11, FOXRED1, ZBTB45, AC015795.1, MAP3K7, ATP2C1, EEIG2, LLPH, EHBP1, ENSG00000281548, ENSG00000267609, WDR37, ENSG00000234636, GFOD1, AC116351.2, HEXA, SVOPL, AL360270.3, TARDBP, USP22, ANKRD28, SPMAP2L,
ENSG00000259685, ENSG00000233509, MICB, CRCP, ENSG00000258999, MYOCD, AL121796.1, CCDC121, BRWD1, ENSG00000111850, ODAD4, AC055811.3, AL023803.3, ZNF14, AP000763.4, COX7A2, MASP2, ENSG00000166748, ANP32B, ZNF433-AS1, FBXL5, LOC100996660, NRAV, RAB8B, PAPSS1,
CENPBD1P, MPST, FBXO25, ARHGEF10, POLR3F, VTN, RPS8, HELLS, RAG1, PARP10, LOC105379109, NFKBIE, ALYREF, KCNT1, BDH1, MICOS10, PLXND1, MRTO4, IGHMBP2, AC016257.1, CYB561A3, TRPM4, PHF8, ZNF782, SNAI1,
PXN, CZIB-DT, ZNF213, AC145285.3, SLC30A7, SLC25A36, SEMA3F, PEX13, MYCBPAP, YBX1, ALS2, YWHAZ, RPL15P18, COXFA4, KIF3B, CANX, TMEM161A, USP42, ZNF433, CPEB3, OTUD3, NDUFB2, DNAJC25, TEDC2, GEMIN4,
CALM2, BARD1, LINC02072, AC025031.4, ATG16L1, DYRK1A, KDM2B, ENSG00000225138, FBXO9, CRYBB2P1, PAFAH1B2, SNHG8, HINT2, GPC5, HOMEZ, PGP, NES, ZNF786, SCARB2, ABLIM3, SORBS2-AS1, INIP, SERTAD3, AL356488.2, ENSG00000270714,
METAP1, ATP5PO, AVEN, ENSG00000260352, ENSG00000223653, PTPRN2, RBM45, CCDC15, ENSG00000253455, UXT, MFHAS1, DEK, LINC01287, SNHG19, IMMP1L, TBXA2R, TTK, CSPP1, AURKA, ALG13, HOXA10-AS, ENSG00000253320, ADGRA2, SRP14, CFAP418-AS1,
HARS1, RIC8A, PTCD1, GHRHR, FAM229B, PRDX6, PTPRF, SNRPA1-DT, WDR75, RAB10, EID1, PCGF2, MAPT, NPIPB15, CNOT6L, CHIC2, RGS2, SGF29, TRMT11, OXLD1, DRC9, EEF1AKMT1, ZYG11B, A1BG, MIR5696,
MIR4519, JMJD4, RHBDD1, CCS, ALDH18A1, ENSG00000248861, UBXN1, PLOD1, RB1, ADI1, ENSG00000283528, PPA1, VARS1, STRN, MAD2L1BP, ACAD10, LCOR, MTUS1, TTI1, RALY, CPNE7, AL031432.3, TIAM2, H4C2, RFT1,
HAGH, ENSG00000283602, HMGA1, ZNF677, NOTCH2NLA, AC016588.1, ZNF780B, RTF1, TAF12, ATXN7L3B, ERI3, NKRF, LINC01140, RN7SL198P, RN7SKP172, RASSF3, YARS1, PMM1, ENSG00000228432, LSM14B, THEM4, TMBIM6, MED23, OIP5-AS1, RPSAP10,
AC113398.2, ENSG00000258924, CCDC138, SNORA26, DENND6A, PDE6G, ECHDC3, ZNF354B, PEX11G, TADA1, HSPA12A, ENSG00000196295, ADPGK, NCSTN, TMEM168, ENSG00000280717, TSFM, NOLC1, PRRC1, MIR5091, ST8SIA4, SOCS4, ENSG00000267708, NSUN3, SEPTIN1,
BBOF1, ZNF451, MRPL48, METTL3, CTSC, LOC112267969, PHF20, GNA13, ZNF212, KLF16, CIAPIN1, FABP5P3, NAP1L1, CGNL1, ADAMTS18, CCNT2, PTOV1-AS1, PRPS2, DNAH11, PCMT1, ATP2A2, THUMPD2, NHLRC2, HSDL2, PAX8,
ENSG00000145979, ZNF691-DT, GRINA, CNOT1, PTPN13, TMEM70, ENSG00000259515, SH3BGRL2, ZNG1B, ENSG00000236021, UBXN8, MGAT5B, PKM, GFER, TLK1, MORF4L2, SMIM19, ENSG00000261884, AL109811.4, CDK11A, PTPRJ, ELF1, RNVU1-3, ING1, HTT-AS,
EVC, MMADHC, ENSG00000183929, UBXN4, MBOAT2, ZNF486, TMEM185B, UPK3B, MANEA, KRT13, CHN1, ENSG00000261423, UFSP2, RNF40, TTC13, DNAJC5, FMR1, SYDE2, AC006511.4, ENSG00000255823, ATP6V0B, DHODH, COPS8-DT, DLC1, ENSG00000253429,
AL133551.1, PABIR2, POU2F1, GTF2H3, PHF12, MIR3188, CCNB1, THUMPD3-AS1, TMA7, SLC60A2-DT, MTERF4, NUP85, AL139099.4, ENSG00000260000, MIR5591, PILRA, CDC42SE2, AP3M2, CCHCR1, MIMS2, FOXN3, RPA2, A3GALT2, HMGCL, YWHAH,
CDK13, HEBP1, RNU6-883P, BCL2, CCNYL1, DCAF17, ZC3H10, TAF1A, LOC124904154, SERPINB6, CSNK2A2, ENSG00000235354, DISC1, CNGA1, ENSG00000254465, LINC01497, AC007405.3, ENSG00000261202, STK4-DT, MRPS2, MRPL22, NTPCR, GRB10, GLG1, AC023347.1,
ENSG00000273272, POFUT1, ENSG00000234297, H2BC17, SLC5A3, COA7, CHKB, SNAPC2, RRP8, MAGEB2, TMTC3, TNNT1, NCAPG, INTS7, PROSER1, TCF19, PPP1R2, MPHOSPH10, DNHD1, PRR3, SAT1, ZNF638, MANSC1, CTDSPL2, AC142472.1,
CLUHP3, ENSG00000270812, SNX3, YIF1B, ST7L, C19orf44, SHB, LOC105376060, SMCR8, ARNT2, HADHB, NAMPTP1, ANXA4, THNSL2, CIRBP, SLC17A3, SLC9B2, OARD1, ENSG00000224032, DAPK3, ENSG00000230953, PXN-AS1, ZNF573, SEC63, ABHD13,
TMEM30A-DT, ELP4, ZNF75A, MAP2K7, CALML4, MEPCE, NAPEPLD, AC090115.1, NDRG4, ORC2, DMAP1, COQ5, VWA8-AS1, ZNF48, SNAPC5, FAM27B, LINC01567, ZDHHC4, H2BC8, ZBTB40, AGPAT5, ENSG00000273184, DICER1, ATP5F1B, CCDC7,
PRKAB1-AS1, FAM204A, RNU6-612P, UHMK1, CACNA1A, ENSG00000226864, LOC100505942, ENSG00000217372, SLC2A8, FUT6, FBRS, RALBP1, NBPF9, AARS1, AC096711.2, SASH1, DES, ARRDC3, USP1, RN7SL30P, SLMAP, ENSG00000272645, TOMM7, SMIM14-DT, DDX41,
CCNF, SEMA3C, KRTAP19-7, MED10, RNU4-28P, CABYR, AP4M1, AC110285.6, EXOSC4, CHMP3, TNRC6A, BCKDHB, TNS2, CENPS, HACD2, SERPINH1, HTR7P1, LRSAM1, NFXL1, ZC3H15, ENSG00000257155, MRPL39, ERO1A, MTA1-DT, CHMP1B2P,
TLCD3B, DRG1, P3R3URF-PIK3R3, ZNF222, LAMTOR2, AMMECR1L, DIDO1, CLPX, DZANK1, PPP1R12B, CTB-1I21.1, TXNDC12, TIGD7, C19orf81, SLC23A2, NME2, PPHLN1, COG4, MECOM, GADD45GIP1, PABPC1L, ALKBH5, NOTCH1, MYLIP, BLACE,
ENSG00000254013, PROSER2, UNC13B, AGTPBP1, NR4A2, CEP290, KATNAL2, FAR1, RPUSD4, CEACAM16-AS1, PRPF40A, ITPKA, SEC61G-DT, GNL2, CHDH, RN7SL692P, ENSG00000238058, ZNF879, CDC42EP4, SNORD84, GMEB2, SFXN4, RNA5SP208, RPL23AP70, EPHB2,
SMPDL3A, CSNK1E, ENSG00000265818, SCP2, VHL, PGBD4, MIR5588, PPP4R3A, HNRNPA2B1, YIPF6, ENSG00000271283, JMJD7, YY1AP1, TSNAX, ERH, CCDC34, CPEB2-DT, WRAP73, ZAR1L, IL12B, ENSG00000271196, ZC3H14, PLEKHM1, TUBG1, POLD2,
P4HA1, INO80B-WBP1, SAMMSON, BIRC5, BCL9L, PDRG1, CIPC, ECH1, CDC25A, PECR, OSTF1, SNORD118, CASK, ARID3B, DUBR, BAIAP2-DT, VPS52, PADI2, H2AC7, MAT2B, ZNF875, MLXIP, AMIGO2, SLC25A48, CCDC90B,
RHCE, IGFLR1, SMARCC2, PLEC, PREPL, ENSG00000258887, HTD2, TMEM17, AC016773.1, ENSG00000216775, EIF3L, ENSG00000272172, POLK, PIERCE1, TOR1AIP2, ANKLE2, AC008572.1, ILF2, ENSG00000253720, TTF1, AC008147.2, AKAP8L, RLIG1, GALT, NUDT12,
INGX, SNORA13, TM2D3, ZDHHC5, ENSG00000262583, BRCA1, TERF1, TOB1-AS1, PREP, GPAT4, POLDIP3, BTK, SLC36A1, LTAP1, EDC3, TPD52L1, SLC5A6, ENSG00000280331, ENSG00000270865, LOC124903629, SYCE2, HMGB4, ENSG00000261886, EMC9, LOC105371083,
RNU4ATAC18P, IL9RP2, H3-3B, RPL21, MIR6736, DCTPP1, NDUFAF1, NFKBIZ, ENSG00000260404, TMEM161B, POLR3C, PRDX1, TAMM41, ARPC5L, ARHGAP29-AS1, MEGF6, AC005041.3, AL358933.1, ENSG00000273674, CEP120, SLEAR, POLR2J2, TFG, KLF6, ENSG00000279257,
FADS2, KLHL2, TXNDC5, FZD5, CACNB2, RASA2, TYK2, RBM12B-DT, CEBPA-DT, SYPL2, INSIG2, A1BG-AS1, CTSA, BX284668.6, ENSG00000264538, ZNF662, CXXC1, AC011483.1, SPDL1, LARP7P1, EIPR1, MBD1, CTBP1-DT, TMC6, RBMXL1,
NBEAL1, ADGRF3, MCM7, KAT2A, SLC50A1, NDEL1, TNNI3, ENO3, NRIP3-DT, ENSG00000263627, GALNT2, VPS8, RPS25, ENSG00000236146, LUC7L3, LINC01852, ZNF689, PEX14, SHISA2, RABGAP1L, TFEB, AC018653.1, LOC124903031, AC139100.2, CYP4X1,
ENSG00000259434, AL008628.1, TAB2, LINC03009, ADPRM, TFDP2, RN7SL350P, RPS18, NDUFC1, AP005329.3, TRAPPC6B, TMEM260, ENSG00000230641, MMRN2, INKA2, SPATA1, RAD54B, NUTM1, PSEN1, S100PBP, RUFY1, TOR3A, NDUFC2, HYCC1, ENSG00000267144,
HYLS1, CCNA2, TECPR1, HDLBP, PRCC, CHKA, APTR, MIR6720, SPHK1, ANKRD36BP2, UBQLN1-AS1, ZRSR2, ADCY2, ENSG00000258017, RNF34, CFAP418, RNF141, MED12, SDHAP2, RBM14-RBM4, NMD3, CFAP410, RPL14, MPDZ, TTLL4,
SPATA2L, AL450990.1, LOC101929270, USP54, WDR46, ADHFE1, ENSG00000260123, ANAPC7, CLASRP, DICER1-AS1, SOCS1, CLCA3P, ATN1, ARHGAP19, MATN1-AS1, TENT2, ENSG00000228721, ABHD17A, CCDC124, KLK15, TSEN15, PHAF1, DERA, SURF1, RABGGTB,
PTPN12, POLDIP2, SOAT1, CEBPG, NAGLU, AP1G1, DTD1, MRPL19, CHI3L2, DNAAF5, CABIN1, ENSG00000228293, CTH, SIKE1, MCM3AP-AS1, ENSG00000264668, THOC1, SLTM, SNRPB, AGK-DT, SLC25A32, USP39, GNAO1, PKMYT1, AC079949.1,
PKN2, RPS14P10, TIGD2, AC016738.1, C21orf58, FIBIN, FAM241A, D2HGDH, ENSG00000280334, CCAR2, GRAMD1A, AVL9, PPA2, LYRM2, RNF44, RAD51C, DDX27, NADSYN1, SMARCE1, MOSPD2, LINC01914, MIR3913-1, APBA1, LANCL2, PCDH9,
AC007029.1, ENSG00000234509, RNA5SP242, INO80C, NOL12, ARL15, LOC100289230, H2AZ2-DT, PRKN, RTEL1, LINC02762, EIF4ENIF1, AC007493.2, NLRP2, SART3, NDUFB1, MTG1, ZHX1, HARBI1, EMC10, BCAS2, PTP4A3, LIN52, RIOK2, INO80B,
TSC1, LINC02166, ENSG00000228081, PREB, HSPA9, CNN2, ACTR3C, FBXW2, HMGB1, ENSG00000218125, DHX32, NPIPB2, IP6K2, ANXA11, GFAP, AC058791.1, MDN1, VPS72, OPRD1, SECISBP2, SRP9, EGR2, BCAR3, PTPRS, ALG6,
ZNF394, ENSG00000253669, SDCBP, ENSG00000223508, CD101, ZNF84, TMEM106C, ZNF664, TRIM66, SEMA4D, UBE2J2, ENSG00000249026, CFAP144, LIPT2, PSMA4, CCNL1, ANAPC16, ZNF581, YAE1, ENSG00000272911, FAM120A, RPS12, ECHDC1, ENSG00000258325, MRAP-AS1,
ENSG00000249494, ZNF200, MAX, MAST2, RNF113A, ZNF318, RAB40B, ALPL, AHDC1, RACGAP1, ENSG00000133961, AL356652.1, MORC3, PDHB, ZNF133, GTF2IRD2P1, DDX56, ENSG00000271490, CCDC61, SEPTIN7P9, ENSG00000240050, ZNF35, NUP93, BUB1B, TCF25,
ZNF785, PRPF19, ENSG00000251301, IMPDH1, TMEM250, IWS1, ENSG00000224043, BAK1, CDCA5, NDUFB8, TM7SF2, RPSA, ENSG00000234352, LACTB, MRPS6, CES4A, NEDD8-MDP1, ODF2, RTRAF, RBMX, ENSG00000187536, EPHB6, CD1E, AC080038.2, ENSG00000244300,
QTGAL, MISFA, PSMA6, RWDD2A, ENSG00000276991, ENSG00000260669, COPS3, DHFR, ENSG00000277072, STIM1, LOC100130357, LOC105375366, PDLIM5, VWA1, CHCHD4, ENSG00000260624, CRTAC1, LSG1, DNAJB5, SRPRB, PRH1-PRR4, ZNF232-AS1, FYTTD1, KMT2A, TMEM62,
RELA, TMEM164, FAM13A, JPH2, ACAD9, LOC100419701, SUMO3, AGA, ZNF627, RN7SL456P, FFAR2, ZCCHC8, EDF1, RPH3AL, ATG9A, SNHG16, SRSF3, NMNAT1, CSRNP1, TAF1A-AS1, PUDP, DAAM2, IFT56, GK5, LCLAT1,
ZSWIM9, PDCD6IPP2, NUS1, AL158071.4, ARL6IP6, NIT1, AC087477.5, SULF2, RPLP2, UCN2, TKFC, VMP1, CACNB3, STRAP, NUP50-DT, PRKCSH, CDKN2C, CD99L2, AC004803.1, ENSG00000275294, PNPLA7, ENSG00000257052, KEAP1, ETNK1, ICA1,
AP5M1, RAP1B, DDHD1-DT, ZNF417, CPEB4, PPIAP56, FKBP9P1, AL358472.4, GFM1, RPUSD1, AKAP12, ENSG00000245910, C1QA, CAPZA1, AL590822.2, ATP6V0E1, ACTG1, ZNF322, LYRM7, LOC100996437, MAP2K1, TMEM128, ENSG00000213612, TUBGCP5, SP3,
ZC3HAV1, ARMC5, ENSG00000249421, CD72, ZNHIT2, ZBTB35, SRP54, STRN4, USP34-DT, RPL13AP22, TENT4B, TIMM8B, RNU2-17P, DIS3L, ENTPD5, MAD2L2, ENSG00000232063, UBR1, AP000317.1, UGT3A2, LINC00327, MAU2, MIR3197, RNU6-945P, B4GAT1-DT,
PRICKLE1, ENSG00000215447, ZNF852, TACC1, LAMB4, ZFPL1, RGS12, LOC124902923, FAM20B, UBAC1, MARCHF6, SNRPE, MAPK10, SGCE, PRADX, XPO1, AL450469.1, AL365184.1, YBX3, SLC10A7, SLC39A1, RDH14, JTB, GTF2A1-AS1, RNA5SP219,
CENATAC, MRPL14, SLC4A2, OSMR, PROX1, KHDC4, VMA12, RPS3, SATL1, NPTN, IDH2, IFT70B, SUGT1P4-STRA6LP, ARL2, CMAHP, ENSG00000272752, ALDOA, AQP4, EPN2, PLIN5, PTK2, DIAPH1, PHOSPHO2, KRT8P7, POM121L13P,
RNU6-2, SLC3A2, SURF2, ENSG00000277227, AC103739.2, POFUT4, PIP5K1A, VWA8, RPS17, ENSG00000250448, DST, EXOC8, SH3BP2, MIR3143, RN7SL429P, BUD13, PRPF18, ENSG00000261102, VMA22, SLC26A11, POLR2I, MED17, ZNF826P, HP, KLHL21,
AC100830.2, ENSG00000255921, ANKFY1, TMEM256, PKP1, RPP38, SIRT2, MADCAM1, CUL3, LOC124900193, ETF1, RPS11, DSCR4, B4GAT1, MIR6859-1, ENSG00000266929, UGCG, PTEN, EEFSEC, SET, ISL2, UBOX5-AS1, ENSG00000258653, GALNT15, SLC16A13,
ENSG00000272994, SMIM30, LMLN, ENSG00000265428, EDARADD, VPS13D, SFT2D3, FAM24B, TRMT6, ENSG00000206828, AFF1, ESRP1, NECAB2, TCP11, ASAH2B, AC090607.5, PLEKHA7, TPM4, SLCO4A1, SLC35B3, ENSG00000250222, AC135050.5, MMACHC, MSANTD2, NLGN2,
CGB2, SNX18, LARP1, SNU13, ZNF174, ING5, ENSG00000264772, NUBP1, PAFAH1B1, XPO4, COX19, INTS1, AC010976.1, RPL28, PIN4, TPR, TUFM, DGCR2, FRMD5, EIF2B2, SEC24B-AS1, HSPD1, REXO1, SAT1-DT, ENSG00000120341,
PAF1, RNU6-751P, ATG5, AC012442.1, CCDC12, BANF1, ENSG00000260729, LDHB, AL137078.1, SLC9A8, NCAPG2, MED29, CLUL1, RBM7, KRTAP19-3, TGOLN2, SCML2, NEK2, ENSG00000234044, GFM2, HMGCS1, H2AZ2, ARHGAP25, CNOT11, ENSG00000272869,
DNAJA2, TMEM91, CRIP2, DDX50, CTNNAL1, ZNF136, PHTF1, GRIPAP1, ADO, SUGT1-DT, CBX3, EOLA2, ENSG00000272916, HINFP, SENP6, OR8B10P, RBBP6, CPSF7, GLE1, TAC3, ENTPD7, ENSG00000280103, CTNNBIP1, NFKBID, LOC124902280,
ENSG00000279491, SLC35G1, CHMP4C, ZNF432, IQCC, ENSG00000229840, ENSG00000263809, CFAP61, TDRD12, FHIP2A, TNP2, ARL13B, PIERCE2, STX8, RBM17, ARL8A, NMT2, COPA, FCHSD1, TAS1R1, SEC13, AL357314.1, PDE8A, TRIM59-IFT80, SYS1-DBNDD2,
N4BP1, HMMR, PCNX4-DT, RPL3, PKIG, UBAP2L, ZMAT3, BLOC1S4, UBE3B, AL611929.1, ESYT1, FOXRED2, NCBP1, CD44, MARF1, RWDD1, H2AC12, AUP1, SOX2-OT, SLC25A4, ENSG00000272853, SPTLC2, MGAT2, COMT, NPAS1,
ATAD1, TNRC6C, EZR, AC012313.7, ENSG00000159216, ETAA1, NDUFAF3, TOX4, GUSBP5, SLC35F6, DHX30, SLF1, ZNF584, SLC35B2, PPT1, ENSG00000224927, ASAP3, SUGT1, PLA2G2D, METAP2, PGAM5, BICRAL, ZNF841, ERV3-1, ENSG00000255292,
C6orf136, GADD45A, GYS1, ANAPC15, SAMD15, TMEM37, ENSG00000249219, ENSG00000260992, VN1R1, BCAT1, GPRASP3, KLRK1, HLA-DPB1, C17orf114, XPR1, FAM221A, SKIDA1, FAM216A, MOCS2-DT, SNRPA1, ZDHHC13, PREX2, LIPT1, ATF5, CALHM3,
PHF21B, ACSF2, METRNL, ENSG00000203546, ENSG00000235189, ANKRD6, DYNC2I2, PLEKHM1P1, RPF2, RTN4, HDAC3, SEPTIN2, ZNF593, POLQ, DEPTOR, ERP29, ENSG00000228217, MYO19, C9orf50, SEC23B, ENSG00000283549, ENSG00000267512, ENSG00000255091, TRAIP, LINC02609,
RPL35, DNAJC10, SPG21, DSG2, ENSG00000237672, ZCCHC4, AC022188.1, SLC35G2, CEP20, AC040169.3, ENSG00000280354, DVL1, DRC7, CMAS, HSPB1, DUSP18, RNASE11, POLR2K, SNAI3-AS1, GAS2L1, ENSG00000276805, ITGB1BP1, CAP1, BRIX1, THOP1,
ENSG00000177770, ENSG00000261761, NUMA1, RRAS2, MAPK3, Z82214.1, LOC100288637, PPIA, ENSG00000258465, ENSG00000221571, ENSG00000248949, ENSG00000272162, PDXP-DT, ENSG00000213590, TMEM184A, TTC12, MTM1, SF1, BLOC1S5-TXNDC5, FDPS, ENSG00000260778, MIR520F, ZBTB37, UBOX5, DPY19L3,
ZNF691, ENSG00000230530, WASF2, FBXO30, SRRM2, ENSG00000249360, HSP90AB1, CCDC157, HSD17B6, NEO1, AL158152.2, CHURC1-FNTB, DLST, SCYL3, COQ4, ANKRD52, PCNX2, ADAMTS5, C17orf75, SMC1A, AP1M1, RBM39, TDRKH-AS1, ZNF142, NT5C3A,
ZMYND8, TCF4, SUN1, TMEM230, JUND, ENSG00000268061, SLC38A7, GATA4, CRELD1, C3, CRBN, ENSG00000269303, ENSG00000163602, FAABTP, ACTG1P12, RASGRP3, LDLRAP1, CHRM3, CNTRL, TRIM4, ENSG00000261002, HJV, RPL32P27, ENSG00000255330, SLC5A10,
TRBV7-6, RPL31, EPDR1, LINC01569, KRT8, NDUFS7, DSE, ITM2C, LINC01134, CNTNAP4, TGFA, DMAC2, EIF3J-DT, TBC1D9B, ANTXR2, HTATIP2, H4C4, PEDS1-UBE2V1, MYH14, TATDN1, NOXA1, KLC2, ENSG00000272297, CLDN14, SNORD43,
SS18, MIA3, RPL19, MIR634, ENSG00000236355, LNCATV, MLF2, BICDL2, RHBDD2, RNASEK-C17orf49, ZNF517, PEX19, RACK1, TMEM41A, UBP1, LOC100129276, C4orf36, CHST10, AC137590.1, CEROX1, ZNF436, LOC101927993, MINDY3, MRPL4, SSR1,
ENSG00000226419, ALG10, GPR180, TNRC6C-AS1, DHX15, FAM219B, LOC107984643, DPH2, XTBD1, RN7SL386P, TPRA1, RPS19BP1, ENSG00000253615, ENSG00000220505, ENSG00000274167, NACA, RN7SL856P, MATCAP2, TSR3, ENSG00000264970, HEATR3, ENSG00000280362, ARL8B, SCMH1-DT, SATB1,
SLC12A6, LUC7L, ENSG00000269179, CNIH3, AC006372.2, RNA5SP373, PTCH1, UNC79, RABL6, TRAPPC13, BCCIP, ARHGAP23, RNU6-387P, PPP2R3B, AC113194.1, EEF2K, AC080013.5, B4GALNT1, AL110115.2, UGGT2, ENSG00000267199, PIGK, ANKRD54, DPY19L3-DT, SLC43A3,
LIG1, AC078846.1, GPHRB, ADGRE2, DCXR, PTGR2, ENSG00000259489, STAP2, ZSCAN25, PIGBOS1, TFB2M, TRIM6, H3P1, LINC01260, MIR1260B, PHKA2, LINC00958, AL023806.1, FASN, EPHA10, FKTN-AS1, CPT1B, PELATON, KRABD2, FBL,
POLR3B, PDCD5, ENSG00000280417, VRK3, HPS3, INCENP, SLC9A1, ORMDL1, NELFA, CHKB-DT, IPMK, TDP2, MBIP, WWP2, TOM1, ENSG00000233684, MCM6, ZNF227, ZNF784, BTNL8, SNORA84, SELENOI, NRXN1, COX8CP1, RAB2B,
CMC4, TMEM145, PIAS2, ABHD12, PRPF4, ZFHX3-AS1, BCL7B, JUNB, USP21, RN7SL169P, WRN, SPART-AS1, ENSG00000235663, ENSG00000259467, RN7SL716P, RNU6ATAC, AC011445.2, DZIP3, ENSG00000244641, EIF4G1, PPM1D, SMCO4, RPS7, ATR, FAM89A,
AL627171.1, LAMP1, OSGEP, NKTR, ZBED4, ZNF771, LINC00261, FYRD1, LENG8-AS1, ENSG00000166272, SLIRP-OT1, ZBED8L, EEA1, SAAL1, INSIG1-DT, MCAM, TATDN3, PAICS, ZNF143-AS1, TEN1, TIMM9, ARPC4-TTLL3, IKZF3, SGPP1, AC010336.1,
TMEM63B, AL499627.2, TBC1D2B, MAPKBP1, NPL, PSMG3, BRCC3, ATP2B1, EBLN3P, SP1, SMIM14, REEP6, UCP3, PHLPP2, ENSG00000253695, QRICH1, TMEM218, TYW1, PTENP1-AS, MRPS23, ENSG00000232925, PCBP3, FHIT, CILK1, AP001062.2,
BRD3, TRMT10C, ISY1, RETREG2, RIDA, NDUFB3, FAM174A-DT, SAP30, CPEB2, MFSD1, FDXR, MRPS5, YIPF4, MELTF, DIS3L2, SGSM2, SUCLA2, TIPRL, ATP6V0C, BBS9, CSNK2A1, NAA60, PPP6R1, ENSG00000225981, RYR1,
DPM2, C5orf34, ASNSD1, TTC23, NEDD4L, C1orf174, ZNF268, MTERF3, RN7SL569P, TST, ARHGEF38, ENSG00000279212, BCS1L, C11orf68, ARMC6, USE1, CS, ENSG00000230769, SLC6A1, MYO18B, ENSG00000279048, ZDHHC3, RNU6-793P, ERCC2, MOCS3,
SOS2, ALPK1, ENSG00000236519, EMC8, VPS50, PGLS, ENSG00000245904, DMAC2L, FAM218A, SEL1L3, ZSCAN32, MTR, ENSG00000272662, ENSG00000093100, FBXO17, NANOS3, CNNM4, AL353604.1, ENSG00000271002, CKMT2-AS1, SLC4A8-AS1, TTC14, ENSG00000111780, ENSG00000259595, AP1AR,
GGCX, ENSG00000231154, PARN, LOC124904039, GSTK1, LRCH4, TRA2B, APOC1, LOC102724087, DCBLD2, ITGB3BP, UQCRQ, TGFB3, CFAP298-TCP10L, SLC18A2, EVI5, ENSG00000277602, PPP4R3B-DT, MALSU1, AP001208.1, H4C8, MRPL15, PAOX, TTC8, MAPK8IP2,
NRBP2, LINC02268, E2F6, PRC1, EIF3I, VXN, AL136131.3, H2AC4, STK38L, RBBP7, AGT, LRRC46, DCDC1, ADSS1, METTL8, AC015688.6, TTLL9, ENSG00000230612, MAPRE2, MRPS24, PAX6, NADK2, CCDC40, RRP36, LINC00898,
ENSG00000279259, CCR3, ARHGEF39, MYO6, IL5, MARCHF5, ZNF436-AS1, SPTLC1P4, NFIB, MAP1LC3B2, CHD3, RNA5S12, SIVA1, ENSG00000256594, NFX1, FOXS1, SPCS2, PELI1, PIP5K1C, PSMB3, IL4R, SIRT1, TMX3, DHRS4-AS1, DNMT3A

Factor: MAPK14 (mitogen-activated protein kinase 14)
